# glucose transporter type 1 deficiency syndrome

Organism: Xenopus laevis
Source: Alliance of Genome Resources disease annotations
Evidence codes: IEA electronic annotation

A glucose metabolism disease characterized by deficient glucose transport over the blood-brain barrier and reduced glucose availability in the central nervous system that has material basis in mutation in the SLC2A1 gene on chromosome 1p34.2.

Associated genes (2):
- slc2a1.L (solute carrier family 2 (facilitated glucose transporter), member 1 L homeolog): implicated via orthology, IEA based on SLC2A1 (Hsa)
- slc2a1.S (solute carrier family 2 (facilitated glucose transporter), member 1 S homeolog): implicated via orthology, IEA based on SLC2A1 (Hsa)

Identifier: DOID:0070560
Synonyms: Glucose transport defect, blood-brain barrier; glucose transporter protein syndrome; Glucose transporter type1 (GLUT-1) deficiency; GLUT1 deficiency syndrome; GLUT1DS; PROGRESSIVE EXTRAPYRAMIDAL MOVEMENT DISORDER
Parent terms: is a autosomal genetic disease; is a syndrome; is a glucose metabolism disease
Child terms with annotated genes: glucose transporter type 1 deficiency syndrome 1 (2); dystonia 9 (2); glucose transporter type 1 deficiency syndrome 2 (2)
